GO term: positive regulation of T-helper 17 cell differentiation
Species: Gallus gallus
Database: Gene Ontology annotations
Description: Any process that activates or increases the frequency, rate or extent of T-helper 17 cell differentiation.
Identifier: GO:2000321
Parent terms: is a positive regulation of immune effector process; is a positive regulation of T-helper cell differentiation; is a positive regulation of T-helper 17 type immune response; is a regulation of T-helper 17 cell differentiation
Regulates: positively regulates T-helper 17 cell differentiation
Child terms with annotated genes: positive regulation of T-helper 17 cell lineage commitment (3)
Aspect: biological process
Evidence codes: IEA electronic annotation

Genes annotated directly (2):
- NFKBIZ (NFKB inhibitor zeta): involved in, IEA
- PCASP1 (paracaspase 1): involved in, IEA

Further genes annotated to more specific terms (3):
OPA1, BRD2, EP300
